nasopharyngeal carcinoma, susceptibility to, 3
Homo sapiens, GenCC gene-disease validity submissions

Identifier: MONDO:0014902

Genes (1):
- MST1R (macrophage stimulating 1 receptor): limited (autosomal dominant, Labcorp Genetics (formerly Invitae)) PMID:25790160 PMID:26038974
